GO term: mitochondrion organization
Species: Gallus gallus
Database: Gene Ontology annotations
Description: A process that is carried out at the cellular level which results in the assembly, arrangement of constituent parts, or disassembly of a mitochondrion; includes mitochondrial morphogenesis and distribution, and replication of the mitochondrial genome as well as synthesis of new mitochondrial components.
Identifier: GO:0007005
Synonyms: mitochondria organization; mitochondrial biogenesis; mitochondrial organization; mitochondrion biogenesis; mitochondrion organisation
Parent terms: is a organelle organization
Child terms with annotated genes: mitochondrial fission (10); mitochondrial membrane organization (35); mitochondrial fusion (22); apoptotic mitochondrial changes (27); mitochondrial respiratory chain complex assembly (67); mitochondrial protein catabolic process (5); mitochondrial respirasome assembly (4)
Aspect: biological process
Evidence codes: IBA biological aspect of ancestor; IDA direct assay; IEA electronic annotation; ISS sequence or structural similarity

Genes annotated directly (4):
- TMEM11 (transmembrane protein 11): involved in, IEA; ISS
- MTFR1 (mitochondrial fission regulator 1): involved in, IDA PMID:15389597
- SUPV3L1 (Suv3 like RNA helicase): involved in, IEA; ISS
- AGTPBP1 (ATP/GTP binding protein 1): involved in, ISS

Genes annotated directly: involved in, IBA; IEA (6):
LONP1 VPS13C PHB2 VPS13D STOML2 ATAD3B

Genes annotated directly: involved in, IEA (34):
- AFG1L (AFG1 like ATPase)
- BCS1L (BCS1 homolog, ubiquinol-cytochrome c reductase complex chaperone)
- CLUH (clustered mitochondria homolog)
- CNTNAP1 (contactin associated protein 1)
- FANCG (Fanconi anemia complementation group G)
- GABPB1 (GA binding protein transcription factor beta subunit 1)
- HTRA2 (HtrA serine peptidase 2)
- LIG3 (DNA ligase 3)
- LOC107049895 (LETM1 domain-containing protein 1-like)
- LRRK2 (leucine rich repeat kinase 2)
- MFN1 (mitofusin 1)
- MFN2 (mitofusin 2)
- MIEF1 (mitochondrial elongation factor 1)
- MIEF2 (mitochondrial elongation factor 2)
- MTCH2 (mitochondrial carrier 2)
- MTX3 (metaxin 3)
- NOA1 (nitric oxide associated 1)
- NUBPL (nucleotide binding protein like)
- PARK7 (Parkinsonism associated deglycase)
- PID1 (phosphotyrosine interaction domain containing 1)
- PINK1 (PTEN induced putative kinase 1)
- PNPT1 (polyribonucleotide nucleotidyltransferase 1)
- PPARGC1A (PPARG coactivator 1 alpha)
- PRDX3 (peroxiredoxin 3)
- RAB32 (RAB32, member RAS oncogene family)
- RAB38 (RAB38, member RAS oncogene family)
- RAB7L1 (RAB7, member RAS oncogene family-like 1)
- RHOT1 (ras homolog family member T1)
- RHOT2 (ras homolog family member T2)
- SLC25A33 (solute carrier family 25 member 33)
- SLC25A46 (solute carrier family 25 member 46)
- TERT (telomerase reverse transcriptase)
- VPS54 (VPS54 subunit of GARP complex)
- WDR81 (WD repeat domain 81)

Genes annotated directly: involved in, IBA (7):
ADCK1 DNAJA3 LETM1 LETM2 PHB PTCD2 VPS13A

Genes annotated directly: involved in, IEA; IBA (4):
MSTO1, CHCHD2, CHCHD10, CEP89

Further genes annotated to more specific terms (133):
- VPS35 (VPS35 retromer complex component)
- C20H20ORF24 (chromosome 20 open reading frame, human C20orf24)
- SMIM4 (small integral membrane protein 4)
- TIMM8A (translocase of inner mitochondrial membrane 8A)
- FIS1 (fission, mitochondrial 1)
- TRABD (TraB domain containing)
- ATG3 (autophagy related 3)
- TMEM126A (transmembrane protein 126A)
- MIGA2 (mitoguardin 2)
- NDUFS4 (NADH:ubiquinone oxidoreductase subunit S4)
- COX14 (COX14, cytochrome c oxidase assembly factor)
- FASTKD3 (FAST kinase domains 3)
- NDUFAF3 (NADH:ubiquinone oxidoreductase complex assembly factor 3)
- NDUFS7 (NADH:ubiquinone oxidoreductase core subunit S7)
- STMP1 (short transmembrane mitochondrial protein 1)
- NDUFS1 (NADH:ubiquinone oxidoreductase core subunit S1)
- NDUFA6 (NADH:ubiquinone oxidoreductase subunit A6)
- DNAJC11 (DnaJ heat shock protein family (Hsp40) member C11)
- HIGD1C (HIG1 hypoxia inducible domain family member 1C)
- TIMM9 (translocase of inner mitochondrial membrane 9)
- COA6 (cytochrome c oxidase assembly factor 6)
- A0A8V0ZC85
- NDUFAF2 (NADH:ubiquinone oxidoreductase complex assembly factor 2)
- A0A8V0XH79
- ND5 (NADH dehydrogenase subunit 5)
- CIBAR1 (CBY1 interacting BAR domain containing 1)
- NDUFS3 (NADH:ubiquinone oxidoreductase core subunit S3)
- C12orf73 (C12orf73 homolog)
- SPATA18 (spermatogenesis associated 18)
- COA3 (cytochrome c oxidase assembly factor 3)
- NDUFAF7 (NADH:ubiquinone oxidoreductase complex assembly factor 7)
- SDHAF4 (succinate dehydrogenase complex assembly factor 4)
- TMEM242 (transmembrane protein 242)
- PMAIP1 (phorbol-12-myristate-13-acetate-induced protein 1)
- DMAC2 (distal membrane arm assembly component 2)
- APOOL (apolipoprotein O like)
- TIMM10B (translocase of inner mitochondrial membrane 10B)
- BCL2L10 (BCL2 like 10)
- MT-ND4
- SFN (stratifin)
- NDUFAF1 (NADH:ubiquinone oxidoreductase complex assembly factor 1)
- SCO2 (SCO2, cytochrome c oxidase assembly protein)
- MT-ND6
- MTFR1L (mitochondrial fission regulator 1 like)
- CHCHD6 (coiled-coil-helix-coiled-coil-helix domain containing 6)
- PARL (presenilin associated rhomboid like)
- TIMM13 (translocase of inner mitochondrial membrane 13)
- COX20 (COX20, cytochrome c oxidase assembly factor)
- DNM1L (dynamin 1 like)
- SIRT3 (sirtuin 3)
- HSPD1 (heat shock protein family D (Hsp60) member 1)
- A0A1D5PWK8
- MAIP1 (matrix AAA peptidase interacting protein 1)
- SMIM20 (small integral membrane protein 20)
- TOMM70 (translocase of outer mitochondrial membrane 70)
- ND2 (NADH dehydrogenase subunit 2)
- NDUFS8 (NADH:ubiquinone oxidoreductase core subunit S8)
- FOXRED1 (FAD dependent oxidoreductase domain containing 1)
- NDUFAF4 (NADH:ubiquinone oxidoreductase complex assembly factor 4)
- ACAA2 (acetyl-CoA acyltransferase 2)
- GDAP1 (ganglioside induced differentiation associated protein 1)
- MUL1 (mitochondrial E3 ubiquitin protein ligase 1)
- USP30 (ubiquitin specific peptidase 30)
- MTCH1 (mitochondrial carrier 1)
- AIFM2 (apoptosis inducing factor, mitochondria associated 2)
- IMMT (inner membrane mitochondrial protein)
- MFF (mitochondrial fission factor)
- MTFR2 (mitochondrial fission regulator 2)
- MT-ND2
- NDUFAF8 (NADH:ubiquinone oxidoreductase complex assembly factor 8)
- NDUFAF5 (NADH:ubiquinone oxidoreductase complex assembly factor 5)
- UQCC2 (ubiquinol-cytochrome c reductase complex assembly factor 2)
- SRL (sarcalumenin)
- TIMMDC1 (translocase of inner mitochondrial membrane domain containing 1)
- TTC19 (tetratricopeptide repeat domain 19)
- SURF1 (SURF1, cytochrome c oxidase assembly factor)
- MIGA1 (mitoguardin 1)
- GHITM (growth hormone inducible transmembrane protein)
- BLOC1S2 (biogenesis of lysosomal organelles complex 1 subunit 2)
- BCL2 (BCL2 apoptosis regulator)
- BAK1 (BCL2 antagonist/killer 1)
- TIMM10 (translocase of inner mitochondrial membrane 10)
- APOO (apolipoprotein O)
- THEM4 (thioesterase superfamily member 4)
- OMA1 (OMA1 zinc metallopeptidase)
- AGK (acylglycerol kinase)
- ATP5D (ATP synthase, H+ transporting, mitochondrial F1 complex, delta subunit)
- TIMM22 (translocase of inner mitochondrial membrane 22)
- TMEM186 (transmembrane protein 186)
- BID (BH3 interacting domain death agonist)
- ATF2 (activating transcription factor 2)
- PRELID3B (PRELI domain containing 3B)
- HIGD2A (HIG1 hypoxia inducible domain family member 2A)
- VDAC2 (voltage dependent anion channel 2)
- COX18 (COX18, cytochrome c oxidase assembly factor)
- NME3 (NME/NM23 nucleoside diphosphate kinase 3)
- OPA1 (OPA1, mitochondrial dynamin like GTPase)
- BOK (BCL2 family apoptosis regulator BOK)
- TIMM21 (translocase of inner mitochondrial membrane 21)
- NAIF1 (nuclear apoptosis inducing factor 1)
- BCL2L1 (BCL2 like 1)
- MT-ND5
- CHCHD4 (coiled-coil-helix-coiled-coil-helix domain containing 4)
- CHCHD7 (coiled-coil-helix-coiled-coil-helix domain containing 7)
- TMEM70 (transmembrane protein 70)
- FMC1 (formation of mitochondrial complex V assembly factor 1 homolog)
- ROMO1 (reactive oxygen species modulator 1)
- THG1L (tRNA-histidine guanylyltransferase 1 like)
- MT-ND1
- MCL1 (MCL1 apoptosis regulator, BCL2 family member)
- BNIP3 (BCL2 interacting protein 3)
- UQCRFS1 (ubiquinol-cytochrome c reductase, Rieske iron-sulfur polypeptide 1)
- ATPAF1 (ATP synthase mitochondrial F1 complex assembly factor 1)
- LYRM7 (LYR motif containing 7)
- OXA1L (OXA1L mitochondrial inner membrane protein)
- C19orf70 (chromosome 19 open reading frame 70)
- NDUFS2 (NADH:ubiquinone oxidoreductase core subunit S2)
- NDUFAF6 (NADH dehydrogenase (ubiquinone) complex I, assembly factor 6)
- RCC1L (RCC1 like)
- CHCHD3 (coiled-coil-helix-coiled-coil-helix domain containing 3)
- SAMM50 (SAMM50 sorting and assembly machinery component)
- PISD (phosphatidylserine decarboxylase)
- PLD6 (phospholipase D family member 6)
- GGCT (gamma-glutamylcyclotransferase)
- FUNDC1 (FUN14 domain containing 1)
- PTPMT1 (protein tyrosine phosphatase, mitochondrial 1)
- ERBB4 (erb-b2 receptor tyrosine kinase 4)
- COX11 (COX11, cytochrome c oxidase copper chaperone)
- AIFM1 (apoptosis inducing factor, mitochondria associated 1)
- FAM210A (family with sequence similarity 210 member A)
- APOPT1 (apoptogenic 1, mitochondrial)
- ACAD9 (acyl-CoA dehydrogenase family member 9)
- A0A8V0X6D9
